# BOLDINE

Organism: Homo sapiens
Source: Probes & Drugs

Targets (12):
- ALDH1A1 (aldehyde dehydrogenase 1 family member A1): biochemical pActivity 4.53
- CYP3A4 (cytochrome P450 family 3 subfamily A member 4): biochemical pActivity 4.6
- DYRK1A (dual specificity tyrosine phosphorylation regulated kinase 1A): biochemical pActivity 5.42
- FBXO3 (F-box protein 3): biochemical pActivity 5.0
- GAA (alpha glucosidase): biochemical pActivity 4.45
- HPGD (15-hydroxyprostaglandin dehydrogenase): biochemical pActivity 4.53
- HSD17B10 (hydroxysteroid 17-beta dehydrogenase 10): biochemical pActivity 4.5
- KDM4E (lysine demethylase 4E): biochemical pActivity 4.55
- KMT2A (lysine methyltransferase 2A): biochemical pActivity 4.95
- MAPT (microtubule associated protein tau): biochemical pActivity 4.95
- MEN1 (menin 1): biochemical pActivity 4.95
- RORC (RAR related orphan receptor C): biochemical pActivity 4.55
